Pathway: Activated NTRK2 signals through FRS2 and FRS3
Species: Rattus norvegicus
Database: Reactome, Enrichment Map gene sets
Identifier: 10186983
Note: members projected from human orthologs

Genes (6):
Bdnf, Ntf4, Frs2, Ntrk2, Sos1, Grb2
